Organism: Homo sapiens
Source: DSigDB
Evidence: text mining of abstracts

Genes named with it (20):
- AFG1L (AFG1 like ATPase): PMID 22963655, 21957681, 21373903, 24779661, 24914597, 25029403
- AFG2A (AAA ATPase AFG2A): PMID 21957681, 21373903, 24779661, 25029403, 23434312, 23958201
- ALB (albumin): PMID 20003033, 24902045, 22230243, 23963804, 22376138, 23767939
- BBS9 (Bardet-Biedl syndrome 9): PMID 20172090, 22097786, 22500439, 24050668, 21567329, 23411213
- CYGB (cytoglobin): PMID 19508188, 20952710, 21395539, 21348461, 22606811, 24078988
- CYP2B6 (cytochrome P450 family 2 subfamily B member 6): PMID 21616088, 20706884, 20707407, 22806512, 20233841, 21059812
- CYP2C8 (cytochrome P450 family 2 subfamily C member 8): PMID 21913247, 20473876, 20952710, 20952710, 20952710, 21395539
- GPX1 (glutathione peroxidase 1): PMID 21986884, 23091142, 23091134, 21256206, 21256206, 24591108
- HBB (hemoglobin subunit beta): PMID 22782710, 21036841, 22629132, 22252351, 20737287
- HLP (hyperkeratosis lenticularis perstans): PMID 20952710, 22640941, 20442190, 21641981, 20706884, 20655369
- HYCC1 (hyccin PI4KA lipid kinase complex subunit 1): PMID 22405700, 20739261, 24672518, 22631642, 23281740, 21869931
- KRIT1 (KRIT1 ankyrin repeat containing): PMID 24750813, 22805966, 24974275, 24986045, 21892243
- LCN1 (lipocalin 1): PMID 23154760, 21839392, 22168015, 21663990, 21643863, 23928380
- LDHA (lactate dehydrogenase A): PMID 21152299, 20015472, 22802177, 20621152, 20737424
- SLC25A20 (solute carrier family 25 member 20): PMID 23994319, 22289775, 24959547, 24959547, 24299315
- SLC7A1 (solute carrier family 7 member 1): PMID 19760614, 21600263, 22069691, 22069691, 20015463, 20015463
- TFPT (TCF3 fusion partner): PMID 21394878, 24193864, 23605240, 23905208, 23605704, 22579994
- TLR4 (toll like receptor 4): PMID 22445859, 24404862, 23786414, 24168324, 24168324
- TP53 (tumor protein p53): PMID 22114738, 19959558, 21623489, 22518320, 21869931, 20306157
- YES1 (YES proto-oncogene 1, Src family tyrosine kinase): PMID 23154760, 23275075, 21880616, 19948368, 23605380

Compound: AFLATOXIN G1
